Organism: Dictyostelium discoideum
Source: Gene Ontology annotations
Aspect: biological process
Evidence codes: IMP mutant phenotype

Genes annotated directly (3):
- racE (Rho GTPase): acts upstream of or within, IMP PMID:40712579
- DDB_G0267588 (hypothetical protein): acts upstream of or within, IMP PMID:40712579
- mhcA (myosin II heavy chain): acts upstream of or within, IMP PMID:40712579

GO term: inchworm-type cell migration
A type of amoeboid cell migration involving minimal contact between the cell and the surface, with the cell body standing upright and twisting, followed by rapid reattachment for directed movement.
Identifier: GO:0140350
Parent terms: is a ameboidal-type cell migration
